Gene list: Spondyloepiphyseal dysplasia Maroteaux type
Species: Homo sapiens
Database: Harmonizome dataset ClinVar Gene-Phenotype Associations
Description: Spondyloepiphyseal dysplasia, Maroteaux type is a very rare type of spondyloepiphyseal dysplasia (see this term) described in fewer than 10 patients to date and characterized clinically by dysplastic epiphyses, short stature appearing in infancy, short neck, short and stubby hands and feet, scoliosis, genu valgum, abnormal pelvis, osteoporosis and osteoarthritis. (Orphanet Rare Disease Ontology, Orphanet_263482)
Link: http://www.omim.org/entry/184095
Set type: phenotype
Association: gene-phenotype associations by crowd-sourced curation
Measurement: genetic association by literature curation

Genes (1):
TRPV4
